Set: spr
Organism: Homo sapiens
Source: Harmonizome dataset GeneRIF Biological Term Annotations
Set type: biological term
Association: gene-biological term associations from literature-supported statements describing functions of genes
Measurement: association by literature curation
sepiapterin reductase (7,8-dihydrobiopterin:NADP+ oxidoreductase). This gene encodes an aldo-keto reductase that catalyzes the NADPH-dependent reduction of pteridine derivatives and is important in the biosynthesis of tetrahydrobiopterin (BH4). Mutations in this gene result in DOPA-responsive dystonia due to sepiaterin reductase deficiency. A pseudogene has been identified on chromosome 1. [provided by RefSeq, Jul 2008] (NCBI Entrez Gene Database, 6697)

Genes (13):
ALOX5, BRCA1, ERBB3, FCER2, HSPA1A, IL6, MMACHC, MMADHC, NFKBIA, ODC1, PARK3, SERPIND1, SPR
